Organism: Gallus gallus
Source: Gene Ontology annotations
Aspect: biological process
Evidence codes: IBA biological aspect of ancestor; IEA electronic annotation; ISS sequence or structural similarity

Genes annotated directly (5):
- AGXT (alanine-glyoxylate aminotransferase): involved in, IEA
- GRHPR: involved in, IEA
- HOGA1 (4-hydroxy-2-oxoglutarate aldolase 1): involved in, IEA
- HYI (hydroxypyruvate isomerase (putative)): involved in, IBA
- MGAT4A (alpha-1,3-mannosyl-glycoprotein 4-beta-N-acetylglucosaminyltransferase A): involved in, ISS

Further genes annotated to more specific terms (1):
- AGXT2 (alanine--glyoxylate aminotransferase 2)

GO term: glyoxylate metabolic process
The chemical reactions and pathways involving glyoxylate, the anion of glyoxylic acid, HOC-COOH.
Identifier: GO:0046487
Synonyms: glyoxylate metabolism
Parent terms: is a aldehyde metabolic process; is a monocarboxylic acid metabolic process
Child terms with annotated genes: glyoxylate catabolic process (3)
